# nuclear import (GO:0051170)

Organism: Caenorhabditis elegans
Source: WormEnrichr library GO Biological Process AutoRIF Predicted zscore
Set type: genes predicted for the term from their co-expression with genes already linked to it

Genes (200):
gid-1, lin-66, bed-1, snx-27, T28B11.1, emb-5, vab-15, ksr-1, pqn-65, lag-1, rbg-1, F33E2.5, M02E1.1, pqn-41, epc-1, igcm-3, tbc-8, lgl-1, ZK1307.7, mapk-15, hmp-2, sli-1, lsy-12, unc-40, fbxc-51,
scc-3, sam-10, C39F7.5, sax-7, inx-3, hmp-1, smk-1, hmr-1, trr-1, coh-1, din-1, F26F12.3, T04C9.1, tam-1, jip-1, xpo-1, adr-1, apr-1, pbrm-1, flcn-1, C06B8.7, baz-2, scd-1, dip-2, wnk-1,
ddr-2, pig-1, cyk-1, swsn-7, W05H9.2, ced-4, pha-4, top-2, capg-1, R04E5.8, hpk-1, osm-3, ebax-1, zag-1, daf-1, trpp-9, ceh-44, chd-3, let-526, ten-1, T09B4.5, F12F6.1, set-16, spc-1, fbxa-153,
afd-1, smc-4, cbp-1, spr-5, gogo-1, fbxc-40, rig-4, rpi-2, zfp-1, ztf-18, ptp-3, unc-73, nhr-4, daf-3, fmil-1, lin-59, C05E11.3, mix-1, tres-1, C33A11.2, gei-8, daf-19, sup-26, sop-2, csk-1,
sup-17, egl-27, skr-21, epg-7, unc-84, gex-2, B0250.12, gei-4, C05D9.7, dpy-21, cnt-2, nhl-3, unc-26, dct-1, citk-1, dpy-28, bath-9, efn-4, ztf-6, T26C12.3, arrd-4, F46H5.4, grk-1, him-1, miz-1,
bet-1, nhr-71, bltp-2, Y39G10AR.11, tol-1, rbr-2, sax-3, let-418, sto-1, ags-3, mig-38, nsy-1, asd-1, F10E7.9, ceh-58, aap-1, vab-1, anoh-2, nhr-20, pmk-2, lsy-2, Y50D7A.8, cam-1, sea-2, cdh-4,
cdc-25.2, mafr-1, B0228.6, ldb-1, lron-11, scpl-3, pqn-80, prp-8, swsn-4, cpt-1, eya-1, lst-6, cls-3, cdc-14, chd-7, lat-1, C06A5.3, F38B7.3, magi-1, nlr-1, hmg-1.2, sur-2, C09E7.4, nurf-1, Y43F8C.3,
pis-1, ZK484.3, F54C8.6, dcap-2, R09F10.3, ani-1, mbk-2, jmjd-2, F20C5.6, dpy-27, pkn-1, K10C3.4, rad-54.L2, sor-1, mab-20, pqe-1, gsp-2, bet-2, ogt-1, K10B3.5, EEED8.15, F53C3.5, mtm-3, spat-3, nhr-46
